# Alcohol-Related Disorders

Organism: Homo sapiens
Source: DisGeNET, curated associations
Class: Mental or Behavioral Dysfunction

Associated genes (4):
- ALDH2 (aldehyde dehydrogenase 2 family member): score 0.43; PSYGENET; 3 papers
- NPY (neuropeptide Y): score 0.31; PSYGENET; 1 papers
- NPR1 (natriuretic peptide receptor 1): score 0.30; PSYGENET; 1 papers
- CARTPT (CART prepropeptide): score 0.30; CTD; 1 papers

UMLS: C0236664
